PITX2 (Homo sapiens): relations recorded in MSigDB transcription factor motif sets

PITX2 controls expression of A1CF; AANAT; ABCA4; ABHD11; ABHD17B; ABI3BP; ABL1; ABTB2; ACAA2; ACADVL; ACKR1; ACKR3; ACOT8; ACP4; ACTA1; ACTN3; ACTR10; ACTR1A; ACVR1; ACVRL1; ADAM9; ADAMTS19; ADAMTS4; ADAMTSL1; ADD3.
PITX2 controls expression of ADGRA2; ADGRL2; ADIPOQ; ADNP; ADORA1; AGA; AGFG2; AGPAT1; AGPS; AHCYL1; AHCYL2; AK8; AKAP2; ALDOA; ALG13; ALPI; AMELX; AMELY; AMER1; AMIGO2; ANGPTL2; ANKMY2; ANKRD28; ANKRD29; ANO1.
PITX2 controls expression of ANXA11; AP1B1; AP1S2; APEX2; APOM; APP; APRG1; AQP5; AQP7; ARAP3; ARF6; ARFGEF2; ARFIP1; ARHGAP26; ARHGEF15; ARHGEF7; ARL4C; ARL6IP1; ARMCX3; ARMH4; ARNT; ARR3; ARRDC1-AS1; ARX; ASB11.
PITX2 controls expression of ASB12; ASB2; ASCL4; ASPA; ASXL1; ATAT1; ATF7IP; ATN1; ATOSB; ATP13A4; ATP2B1; ATP2C1; ATP5PO; ATP6V0A4; ATP6V1B2; ATXN1; AZIN1; B3GALT2; BAHD1; BAMBI; BARHL1; BBS5; BBS9; BCAM; BCL11A.
PITX2 controls expression of BCL2; BEST3; BFSP1; BIN3; BLTP3A; BMI1; BMP4; BMP5; BMPR2; BNC2; BPIFA2; BRCA2; BRD3; BRD4; BRINP3; BSDC1; BTG1; BZW2; C12orf50; C16orf74; C19orf73; C1QTNF5; C1QTNF7; C1orf116; C1orf21.
PITX2 controls expression of C1orf87; C2CD2L; C6orf62; C7; C8A; CABP2; CABP4; CABP5; CACNA1G; CACNA1S; CACNA2D3; CACNA2D4; CAMK1G; CAMK2A; CAMKV; CASK; CASQ2; CBLIF; CBLN4; CBX2; CBX4; CCDC6; CCDC71; CCDC80; CCN2.
PITX2 controls expression of CD2AP; CD40LG; CDC37L1; CDC42BPA; CDH11; CDIN1; CDK16; CDK2AP2; CDK5R1; CDKL2; CDKL5; CDX1; CELF3; CELF4; CFI; CFL2; CGGBP1; CHD2; CHRNE; CHST1; CIZ1; CKS1B; CLASP1; CLCA3P; CLCN2.
PITX2 controls expression of CLCNKA; CLDN15; CLEC18C; CLOCK; CLSPN; CLSTN3; CLTRN; CNBP; CNGB1; CNGB3; CNOT7; CNOT9; CNPY3; CNTFR; COL16A1; COL2A1; COL4A3; COL4A4; COMMD3; CPEB4; CPLX4; CPNE1; CRABP2; CREB3; CREB5.
PITX2 controls expression of CREBZF; CREM; CRK; CRNN; CRX; CRYGC; CRYGS; CSF2; CSMD3; CSRNP3; CSRP3; CTBP2; CTCF; CTLA4; CTNNA3; CTSC; CUTA; CXCL14; CXXC5; CYP26A1; CYP2E1; CYP2F1; CYSLTR1; DALRD3; DBP.
PITX2 controls expression of DCT; DCTN1; DCTN2; DCTN4; DCX; DDR2; DDX17; DDX25; DHRS3; DHX30; DHX58; DIS3L; DLC1; DLG4; DLL4; DLX1; DLX5; DMD; DMPK; DNAH11; DNAH7; DNAJA2; DNAJC5B; DNM1; DPF3.
PITX2 controls expression of DPYSL5; DST; DUSP10; DUSP3; DUSP5; DUSP6; E2F4; EDN2; EEF1B2; EFEMP1; EFNB3; EFS; EGFLAM; EHF; EIF4EBP2; ELF4; ELMO1; EMG1; EMILIN3; EMP1; EMX2; EN1; ENO3; ENOX1; ENSA.
PITX2 controls expression of ENTPD3; EPB41L5; EPHA2; ERBB2; ERBB3; ESM1; ESRRA; ESRRG; ETFDH; EVA1A; EYA1; F12; FABP1; FAF1; FAM131A; FAM53B; FAM53C; FAM89B; FBLN1; FBXL20; FBXO11; FBXO36; FCHSD1; FCHSD2; FES.
PITX2 controls expression of FEZF2; FGB; FGD2; FGF16; FGF20; FGFR3; FIBCD1; FIGN; FIZ1; FLRT3; FOSL2; FOXA1; FOXA3; FOXF2; FOXN3; FOXO4; FOXP2; FOXP3; FUT11; FXYD1; FZD4; FZD6; GABARAPL2; GABRA1; GAD1.
PITX2 controls expression of GADD45B; GADD45G; GASK1B; GATA1; GBF1; GDNF; GJD2; GK; GKN1; GLG1; GLI1; GLI2; GLRA1; GNB2; GNB3; GOLGA4; GOLGB1; GPBP1; GPHB5; GPM6B; GPR158; GPR3; GPR82; GRID2; GRIN2B.
PITX2 controls expression of GRM6; GSK3B; GTF2A1L; GUCY2F; H1-0; H4C3; HAPLN1; HCN4; HDAC11; HEPACAM; HESX1; HEXIM1; HIBADH; HIC2; HIVEP2; HMG20A; HMGB1; HMGCS2; HMGN5; HNRNPD; HOXA1; HOXA11; HOXA2; HOXA3; HOXB4.
PITX2 controls expression of HOXB6; HOXB8; HOXC13; HOXD3; HOXD4; HPCA; HPCAL4; HPSE2; HR; HRK; HSD17B8; HSD3B7; HSF2; HSPB6; HSPB8; HSPD1; HSPE1; HTN1; HTR1B; HYPK; ID1; IER5; IFFO1; IFNG; IFT43.
PITX2 controls expression of IFT46; IGF2BP3; IGSF21; IGSF3; IKZF2; IL10; IL11RA; IL1RAPL1; IL2; IL21; IMPDH1; INSM1; INSR; IP6K2; IQSEC1; IRAK1; IRX3; IRX5; IRX6; ISL1; ITGA3; ITPR1; ITSN1; JADE1; JAKMIP2.
PITX2 controls expression of JARID2; JMJD1C; JOSD1; JOSD2; JPH1; JUND; KAZALD1; KCNE5; KCNH5; KCNH6; KCNIP4; KCNJ1; KCNJ15; KCNK10; KCNK9; KCNQ1DN; KCTD15; KHSRP; KIF13A; KIF6; KIRREL2; KIRREL3; KIRREL3-AS3; KITLG; KLF5.
PITX2 controls expression of KLHL28; KLHL41; KLK12; KLK13; KLK6; KLK9; KMT2E; KMT5A; KNL1; KRT24; KRT28; KRT3; KRT76; KTN1; LAMC2; LAMP2; LCAT; LGI1; LIFR; LIMA1; LIN28A; LINC00052; LINC00310; LINC00314; LINC00652.
PITX2 controls expression of LINC01101; LINC01138; LINC03040; LIX1; LLGL2; LMAN2L; LMO1; LMO3; LMO4; LMOD3; LMTK2; LMX1A; LONRF3; LRIT1; LRP1; LRP2; LRP6; LRRC15; LRRC8D; LRRTM3; LRTM1; LTBP1; LTBP3; LUC7L; LUC7L3.
PITX2 controls expression of LYSMD1; LZTS2; MAB21L1; MAB21L2; MAML3; MANEAL; MAP2; MAP2K3; MAP2K5; MAP2K6; MAP3K11; MAP3K5; MAPK9; MARCKSL1; MBD6; MBNL2; MCHR1; MCTP2; MECP2; MED13; MED8; MEIS2; MEOX2; MFGE8; MFRP.
PITX2 controls expression of MGAT4C; MICAL2; MIDEAS; MIP; MIR22HG; MIR9-1HG; MITF; MLLT3; MLLT6; MLST8; MMP28; MNAT1; MOB4; MORF4; MPP4; MPPED2; MREG; MRPL11; MRPL58; MRPS18B; MRPS28; MS4A1; MSS51; MSX1; MTCL1.
PITX2 controls expression of MTRFR; MTSS1; MTTP; MYB; MYBPC1; MYF6; MYH10; MYH6; MYL1; MYL6B; MYLK; MYO1B; MYOCD; MYOG; MYRF; N4BP2; NACA; NALF2; NANOG; NANS; NAV3; NCALD; NCDN; NCOA2; NCOA3.
PITX2 controls expression of NDRG2; NDST2; NDST3; NDST4; NDUFB9; NDUFS1; NDUFS2; NDUFV1; NDUFV1-DT; NEBL; NEFL; NEUROD2; NEUROD4; NFE2; NFIX; NHERF4; NIPBL; NKAIN3; NKX6-1; NKX6-3; NLK; NOG; NOTCH2; NOTCH2NLA; NOVA1.
PITX2 controls expression of NPEPPS; NPPC; NPSR1-AS1; NPTX2; NPVF; NR2C1; NR2E1; NR2F1; NR2F2; NR2F6; NR4A1; NR5A2; NR6A1; NRAP; NRIP3; NSF; NSUN5P1; NSUN5P2; NT5C; NTRK2; NUDCD1; NUFIP2; NUP54; NXPH1; NYAP1.
PITX2 controls expression of NYX; OBSCN; OCLN; ODAD3; ODF2; OLFML1; OMD; OMG; ORC4; OTOP3; OTX2; OVOL1; PABIR1; PAK4; PALM; PALM2; PAN2; PAPLN; PAQR4; PARP16; PART1; PATL1; PAX2; PAX6; PAX7.
PITX2 controls expression of PBX1; PBXIP1; PCBP4; PCSK1; PCYT1B; PDE4B; PDE6C; PDE7A; PDGFA; PDGFB; PDGFC; PDLIM7; PDP1; PDXK; PDZK1; PDZRN4; PEX16; PFN1; PGF; PHB2; PHC1; PHC2; PHF21A; PHF23; PHOX2B.
PITX2 controls expression of PIANP; PIAS3; PIK3CG; PIK3R5; PIPOX; PITPNC1; PITPNM1; PKP3; PLA2G5; PLAGL2; PLCD4; PLEKHA6; PLK3; PLPP2; PLPPR1; PLXNA2; PMCH; PMF1; PMFBP1; PNOC; PNPLA2; PNPLA3; POFUT1; POLD4; POLR2H.
PITX2 controls expression of POMP; POU2F1; POU3F4; POU4F3; POU5F1; PPARGC1A; PPFIA3; PPFIBP1; PPM1B; PPM1E; PPM1L; PPP1R10; PPP1R14D; PPP1R16B; PPP3CA; PPP3R1; PPT2; PRDM1; PRDM10; PRDM12; PRDM13; PRDM16; PRDM8; PRELID1; PRG4.
PITX2 controls expression of PRICKLE2; PRKACA; PRKAG1; PRKCD; PRKCE; PRKCSH; PRL; PROC; PRODH2; PROK2; PROP1; PRPF8; PRR7; PRRC2A; PRRT1; PRRX1; PRRX2; PRSS33; PRX; PSD; PSMA8; PSMB3; PSMF1; PTH1R; PTMS.
PITX2 controls expression of PTPN4; PURA; PYY; PYY2; RAB24; RAB3IP; RAI2; RALY; RARB; RASAL2; RASIP1; RAX; RBBP6; RBM26; RBM47; RBMS1; RBMS2; RBP3; RBPMS; RCC1L; REST; RFLNB; RFX1; RFX4; RGR.
PITX2 controls expression of RHO; RIN1; RIN2; RIPOR2; RLBP1; RMDN2; RNF122; RNF139; RNF144B; RNF220; RNF34; RNF43; RNF5; ROBO1; ROBO3; RORA; RORB; RP1; RP1L1; RPL17; RPRD1B; RPS6KA3; RRAGD; RRAS; RRBP1.
PITX2 controls expression of RREB1; RTL9; RTN3; RTN4; RTN4RL1; RTP3; RUNX1; RUNX1T1; RUNX3; RXRG; RYBP; SALL1; SAMD7; SAP18; SCAF4; SCN2A; SCN3A; SCNM1; SEC14L3; SEC22B; SELENOI; SEM1; SEMA3A; SEMA5B; SEMA6A.
PITX2 controls expression of SEPTIN10; SERPINC1; SERPINI2; SESN3; SH3BGRL3; SH3RF1; SHC1; SHFL; SHISA5; SHOX2; SIM1; SIPA1; SIPA1L1; SIX1; SKIDA1; SKIL; SLC11A2; SLC12A1; SLC12A5; SLC13A1; SLC13A4; SLC16A8; SLC16A9; SLC22A6; SLC23A3.
PITX2 controls expression of SLC25A14; SLC25A28; SLC25A35; SLC26A3; SLC26A6; SLC26A9; SLC29A3; SLC30A1; SLC30A8; SLC35A2; SLC37A4; SLC39A12; SLC39A2; SLC39A5; SLC41A2; SLC43A3; SLC44A1; SLC4A2; SLC4A5; SLC4A7; SLC5A2; SLC5A3; SLC6A15; SLC6A4; SLC7A8.
PITX2 controls expression of SLITRK1; SLITRK2; SLITRK3; SLITRK5; SLITRK6; SLMAP; SMAD3; SMARCA2; SMARCC2; SMG5; SMG6; SMYD5; SNCAIP; SNX17; SNX6; SOAT2; SOCS2; SORBS1; SORBS2; SOWAHC; SOX14; SOX15; SOX4; SOX9; SP4.
PITX2 controls expression of SP6; SP7; SP8; SPACA9; SPAG16; SPARC; SPDEF; SPMIP8; SPRY2; SPTSSB; SREK1; SRGAP2; SRPX2; SRR; SRSF4; SRSF6; SS18; STAR; STAT5B; STC1; STMN2; STOML2; STRA6; SUCNR1; SUFU.
PITX2 controls expression of SULF1; SUPT16H; SYMPK; SYNGR1; SYNJ1; SYNPR; SYTL2; TADA1; TAFA1; TAL2; TAOK3; TAPBP; TATDN1; TBC1D22A; TBR1; TBX20; TCEA2; TCEAL7; TCF21; TCF4; TCF7; TDRD7; TENM1; TENT2; TGFB3.
PITX2 controls expression of TGIF1; TGIF2; THPO; TICAM2; TIGD2; TLE4; TLK2; TLN1; TM2D2; TM4SF4; TMED7; TMEM100; TMEM108; TMEM132E-DT; TMEM135; TMEM150A; TMEM164; TMEM182; TMEM255A; TMEM256; TMEM259; TMEM35A; TMEM79; TMIGD1; TNKS1BP1.
PITX2 controls expression of TNNC1; TNNI1; TNS1; TOB2; TOGARAM1; TOM1L2; TOMM70; TP53; TP53BP1; TPCN1; TPM2; TRAF4; TREML2; TRERF1; TREX1; TRIB1; TRIM55; TRIML1; TRIP10; TRPM3; TRPS1; TSPAN31; TSSK4; TTC9C; TTI1.
PITX2 controls expression of TTR; TTYH1; TUBA8; TULP1; TWIST1; TXNDC12; TYRP1; U2AF1L4; UBAP1; UBAP2L; UBE2D3; UBE2K; UBE2N; UBE2R2; UBTF; UBXN4; UNC13B; UQCR10; USP13; USP37; USP4; USP54; USPL1; UTRN; VAX1.
PITX2 controls expression of VEPH1; VEZF1; VIS1; VSIG1; VTA1; WDR81; WNT3A; WRAP53; WTAP; XK; YBX2; YPEL3; ZBTB10; ZBTB12; ZBTB18; ZBTB20; ZBTB37; ZBTB40; ZBTB43; ZBTB7A; ZDHHC12; ZEB2; ZFHX3; ZFP36L1; ZFX.
PITX2 controls expression of ZHX2; ZIC4; ZMYM4; ZNF205; ZNF281; ZNF385A; ZNF436; ZNF485; ZNF503; ZNF532; ZNF644; ZNF711; ZNF768; ZNRF1; ZNRF2; ZSWIM3; ZSWIM8; ZYX.
PITX2 has its expression controlled by AR; ATF2; ATF3; ATF4; ATF6; BPTF; CEBPA; CEBPB; CREB1; CRX; CUX1; E4F1; EGR4; ELF2; ELK1; ESRRA; ETS2; FOXA1; FOXD1; FOXF2; FOXM1; FOXO1; FOXO3; FOXO4; FOXQ1.
PITX2 has its expression controlled by GATA1; GATA6; GFI1; HIF1A; HMGA1; HNF1A; HNF4A; HOXA4; IRF1; IRF7; JUN; LEF1 [PMID 12464179]; LHX3; LMO2; MAZ; MEF2A; MEIS1; MYB; NF1; NR1H4; PAX3; PAX4; PBX1; PDX1; POU1F1.
PITX2 has its expression controlled by POU2F1; POU3F1; POU6F1; RFX1; RORA; RUNX2; SP1; SPI1; STAT4; STAT5A; TFAP2A [PMID 15475956, 22735262]; TFAP2C [PMID 15475956, 22735262]; TFAP4; TFCP2; VDR; VSX1; ZBTB14; ZEB1.